OXYPHENBUTAZONE
Homo sapiens, DGIdb

Targets (13):
- AR (androgen receptor): DTC
- SMAD3 (SMAD family member 3): DTC
- NFE2L2 (NFE2 like bZIP transcription factor 2): DTC
- ALB (albumin): TTD
- PLK1 (polo like kinase 1): DTC
- VDR (vitamin D receptor): DTC
- KDM4A (lysine demethylase 4A): DTC
- ATXN2 (ataxin 2): DTC
- PTGS2 (prostaglandin-endoperoxide synthase 2): inhibitor; ChEMBL
- MAPT (microtubule associated protein tau): DTC
- EHMT2 (euchromatic histone lysine methyltransferase 2): DTC
- CYP3A4 (cytochrome P450 family 3 subfamily A member 4): DTC
- PTGS1 (prostaglandin-endoperoxide synthase 1): inhibitor; ChEMBL
